Phenotype: actin binding
Species: Danio rerio
Database: ZFIN single-gene phenotypes, by affected structure or process
Description: Binding to monomeric or multimeric forms of actin, including actin filaments.
Identifier: GO:0003779
Parent terms: is a cytoskeletal protein binding
Aspect: molecular function

Genes whose perturbation gives this phenotype (1):
- acta2 (actin alpha 2, smooth muscle): (arrested) TU + MO1-acta2 ZDB-PUB-100702-14
